# TG(16:0/20:4(5Z,8Z,11Z,14Z)/20:4(8Z,11Z,14Z,17Z))

Organism: Homo sapiens
Source: Harmonizome dataset HMDB Metabolites of Enzymes
Set type: metabolite
Association: protein-metabolite associations by manual literature curation
Measurement: association by literature curation

Genes (34):
CETP P4HB DGAT2 PNPLA3 MOGAT1 CES1 CD36 PLB1 LPL APOA4 MTTP MOGAT2 LIPA DGAT1 CPT1B PNLIP CEL APOB PNLIPRP2 CPT2 CPT1A APOC3 PNPLA4 LIPF SLC27A1
APOA1 APOE LIPG LIPC MGLL APOA5 LIPE PNLIPRP1 MOGAT3

Link: http://www.hmdb.ca/metabolites/HMDB44384
